Organism: Bos taurus
Source: Gene Ontology annotations
Aspect: biological process
Evidence codes: IBA biological aspect of ancestor; IDA direct assay; IEA electronic annotation; ISS sequence or structural similarity

Genes annotated directly (6):
- MRPL55 (mitochondrial ribosomal protein L55): involved in, IDA PMID:11551941; IBA
- MRPL10 (mitochondrial ribosomal protein L10): involved in, IDA PMID:11551941; IBA
- MRPL51 (mitochondrial ribosomal protein L51): involved in, IDA PMID:11551941; IBA
- RPS23 (ribosomal protein S23): involved in, IEA; ISS; IBA
- EIF2S1: involved in, ISS
- MRPL52 (mitochondrial ribosomal protein L52): involved in, IDA PMID:11551941; IBA

Genes annotated directly: involved in, IEA (220):
RPL18A LOC783641 MRPL49 RPS26 A0A3Q1LWC9 E1BHM9 RPL18 A0AAA9STC1 RPS29 MRPS2 MRPL18 RPL14 A0AAA9SVG2 F1MKZ5 A0A3Q1MB96 MRPL4 RPS24 RPS11 RPL35A MRPL9 A0AAF6YQW5 RPL34 F1MHJ6 RPS13 RPL23A
RPL13A RPL26 LOC107132672 A0A3Q1LRX4 RPS4Y1 RPL10A RPL27 MRPL17 MRPS23 LOC101906914 LOC101904442 G3N0T8 A0A3Q1LVA3 A0A3Q1LZ14 G3N288 A0A3Q1LUD4 NPAS2 MRRF A0AAA9RVX2 LOC101905894 MRPS6 RPL21 RPS15 F1MG09 RPL36A
LOC101902561 RPL9 RPL6 MRPL37 A0A3Q1N4C6 E1BLY1 RPS3 RPS14 RPL23 RPL5 MRPL35 LOC101907658 MRPL2 LOC104973986 E1BHA5 LOC132344312 RPS21 RPL22L1 RPL28 RPL22 RPL8 MRPL19 A0ABI0NU00 LOC107131456 SEPSECS
RPL38 LOC100336029 F1MQJ8 RPL19 RPL36 MRPL15 G3N206 RPS28 CPEB3 A0AAA9T6Z8 MRPL33 RPS16 G3MXR5 RPL32 MRPL3 A0AAA9SX02 MRPL1 E1BAT6 A0ABI0NWA3 QARS1 MRPL20 E1BFX3 MRPL13 MRPS18A MRPL23
RPS19 MRPL16 QRSL1 WARS1 LOC511302 F6PWD5 A0AAA9TWJ2 A0AAA9T6K1 A0AAA9T308 G3N2R1 MRPL32 A0ABI0P6I3 RPS7 LOC132342420 MRPS21 E1BFM3 E1BGR6 A0ABI0NV81 F1MUM6 RPS15A MRPL47 RPS27A A0A3Q1LVC3 A0AAA9SCY6 RPSA
MRPS30 E1BE42 F1MFF4 TUT1 RPL37A A0A3Q1M547 E1B8K9 LOC107132395 MRPS16 RPL29 EPRS1 RPL27A RPL13 FAU A0ABI0P1Y3 RPL37 LOC781576 EIF4G1 EIF2B3 E1B983 RPL15 G3X7N2 EIF1AX RPL26L1 RPS20
RPLP1 LOC101906221 G3MXR3 LOC107132967 RPS8 A0A3Q1LQ19 A0ABI0NS48 A0A3Q1MFH1 RPL31 MRPL34 METTL17 RPS9 A0AAA9SFF4 LOC101903301 RPL4 A0ABI0NL64 MRPS17 GFM2 G3MWX5 A0AAA9SWR2 RPL39 EIF1AY UBA52 NARS1 A0A3Q1LNV2
LOC132344467 LOC619131 EIF2A A0ABI0NNG6 A0AAA9SP49 F1MJ14 MRPS9 G3MYE2 LOC506989 A0AAA9T1N2 RPL17 LOC112448430 MRPL14 EEF2 A0A3Q1M4M0 RPL35 A0A3Q1MN57 A0A3Q1M695 RPS17 MRPS14 F1N0W3 A0AAF6Z153 MRPS15 RPS12 F1MM67
A0ABI0NP59 RPS18 LOC100335404 A0A3Q1MBQ4 RPS6 GFM1 VWA1 A0A452DJ23 GUF1 A0AAA9T879 E1BF33 A0A3Q1LST0 G3MX45 ABCE1 G3N2H8 MRPS18C A0AAA9TZ22 SERP2 MRPS18B G3N1F5

Genes annotated directly: involved in, IEA; IBA (37):
- A0A3Q1LNR2
- A0A3Q1LQD0
- A0A3Q1LS99
- A0A3Q1LX62
- A0A3Q1MP79
- E1B7A8
- E1B8G4
- E1BEQ3
- E1BGR7
- F1MDX5
- F1MJH2
- F1MR01
- F1N3R2
- G3N0K3
- G3N267
- MRPL11 (mitochondrial ribosomal protein L11)
- MRPL12 (mitochondrial ribosomal protein L12)
- MRPL22 (mitochondrial ribosomal protein L22)
- MRPL24 (mitochondrial ribosomal protein L24)
- MRPL27 (mitochondrial ribosomal protein L27)
- MRPL30 (mitochondrial ribosomal protein L30)
- MRPS11 (mitochondrial ribosomal protein S11)
- MRPS12 (mitochondrial ribosomal protein S12)
- MRPS5 (mitochondrial ribosomal protein S5)
- MRPS7 (mitochondrial ribosomal protein S7)
- RPL10 (ribosomal protein L10)
- RPL10L (ribosomal protein L10 like)
- RPL11 (ribosomal protein L11)
- RPL12 (ribosomal protein L12)
- RPL3 (ribosomal protein L3)
- RPL3L (ribosomal protein L3 like)
- RPS2 (ribosomal protein S2)
- RPS27 (ribosomal protein S27)
- RPS27L (ribosomal protein S27 like)
- RPS3A (ribosomal protein S3A)
- RPS4X (ribosomal protein S4 X-linked)
- RPS5 (ribosomal protein S5)

Genes annotated directly: involved in, IBA (6):
- EEF1A2
- GSPT1 (G1 to S phase transition 1)
- EEF1A1
- GSPT2 (G1 to S phase transition 2)
- HBS1L (HBS1 like translational GTPase)
- RARS1 (arginyl-tRNA synthetase 1)

Complexes and other annotated entities (245):
- lncRNA (ENSBTAG00000048367.1): involved in, IEA
- lncRNA (ENSBTAG00000048687.1): involved in, IEA
- lncRNA (ENSBTAG00000049099.2): involved in, IEA
- lncRNA (ENSBTAG00000049130.1): involved in, IEA
- lncRNA (ENSBTAG00000049824.1): involved in, IEA
- lncRNA (ENSBTAG00000050036.1): involved in, IEA
- lncRNA (ENSBTAG00000050047.2): involved in, IEA
- lncRNA (ENSBTAG00000050765.1): involved in, IEA
- lncRNA (ENSBTAG00000050938.1): involved in, IEA
- lncRNA (ENSBTAG00000052436.1): involved in, IEA
- lncRNA (ENSBTAG00000052755.2): involved in, IEA
- lncRNA (ENSBTAG00000052760.1): involved in, IEA
- lncRNA (ENSBTAG00000053437.1): involved in, IEA
- lncRNA (ENSBTAG00000054415.1): involved in, IEA
- lncRNA (ENSBTAG00000054796.1): involved in, IEA
- lncRNA (ENSBTAG00000055289.1): involved in, IEA
- lncRNA (ENSBTAG00000055399.1): involved in, IEA
- lncRNA (ENSBTAG00000055558.1): involved in, IEA
- lncRNA (ENSBTAG00000055874.1): involved in, IEA
- lncRNA (ENSBTAG00000056132.1): involved in, IEA
- lncRNA (ENSBTAG00000056218.1): involved in, IEA
- lncRNA (ENSBTAG00000056267.1): involved in, IEA
- lncRNA (ENSBTAG00000056281.1): involved in, IEA
- lncRNA (ENSBTAG00000056302.1): involved in, IEA
- lncRNA (ENSBTAG00000056304.1): involved in, IEA
- lncRNA (ENSBTAG00000056308.1): involved in, IEA
- lncRNA (ENSBTAG00000056663.1): involved in, IEA
- lncRNA (ENSBTAG00000056763.1): involved in, IEA
- lncRNA (ENSBTAG00000056890.1): involved in, IEA
- lncRNA (ENSBTAG00000057032.1): involved in, IEA
- lncRNA (ENSBTAG00000057090.1): involved in, IEA
- lncRNA (ENSBTAG00000057316.1): involved in, IEA
- lncRNA (ENSBTAG00000057373.1): involved in, IEA
- lncRNA (ENSBTAG00000057380.1): involved in, IEA
- lncRNA (ENSBTAG00000057453.1): involved in, IEA
- lncRNA (ENSBTAG00000057482.1): involved in, IEA
- lncRNA (ENSBTAG00000057497.1): involved in, IEA
- lncRNA (ENSBTAG00000057533.1): involved in, IEA
- lncRNA (ENSBTAG00000057542.1): involved in, IEA
- lncRNA (ENSBTAG00000057547.1): involved in, IEA
- lncRNA (ENSBTAG00000057742.1): involved in, IEA
- lncRNA (ENSBTAG00000057819.1): involved in, IEA
- lncRNA (ENSBTAG00000058296.1): involved in, IEA
- lncRNA (ENSBTAG00000058300.1): involved in, IEA
- lncRNA (ENSBTAG00000058320.1): involved in, IEA
- lncRNA (ENSBTAG00000058357.1): involved in, IEA
- lncRNA (ENSBTAG00000058439.1): involved in, IEA
- lncRNA (ENSBTAG00000058520.1): involved in, IEA
- lncRNA (ENSBTAG00000058524.1): involved in, IEA
- lncRNA (ENSBTAG00000058556.1): involved in, IEA
- lncRNA (ENSBTAG00000058590.1): involved in, IEA
- lncRNA (ENSBTAG00000058836.1): involved in, IEA
- lncRNA (ENSBTAG00000058947.1): involved in, IEA
- lncRNA (ENSBTAG00000058987.1): involved in, IEA
- lncRNA (ENSBTAG00000059023.1): involved in, IEA
- lncRNA (ENSBTAG00000059124.1): involved in, IEA
- lncRNA (ENSBTAG00000059152.1): involved in, IEA
- lncRNA (ENSBTAG00000059200.1): involved in, IEA
- lncRNA (ENSBTAG00000059226.1): involved in, IEA
- lncRNA (ENSBTAG00000059231.1): involved in, IEA
- lncRNA (ENSBTAG00000059267.1): involved in, IEA
- lncRNA (ENSBTAG00000059386.1): involved in, IEA
- lncRNA (ENSBTAG00000059650.1): involved in, IEA
- lncRNA (ENSBTAG00000059694.1): involved in, IEA
- lncRNA (ENSBTAG00000059794.1): involved in, IEA
- lncRNA (ENSBTAG00000059989.1): involved in, IEA
- lncRNA (ENSBTAG00000060042.1): involved in, IEA
- lncRNA (ENSBTAG00000060043.1): involved in, IEA
- lncRNA (ENSBTAG00000060210.1): involved in, IEA
- lncRNA (ENSBTAG00000060344.1): involved in, IEA
- lncRNA (ENSBTAG00000060360.1): involved in, IEA
- lncRNA (ENSBTAG00000060393.1): involved in, IEA
- lncRNA (ENSBTAG00000060440.1): involved in, IEA
- lncRNA (ENSBTAG00000060461.1): involved in, IEA
- lncRNA (ENSBTAG00000060691.1): involved in, IEA
- lncRNA (ENSBTAG00000060944.1): involved in, IEA
- lncRNA (ENSBTAG00000061083.1): involved in, IEA
- lncRNA (ENSBTAG00000061148.1): involved in, IEA
- lncRNA (ENSBTAG00000061158.1): involved in, IEA
- lncRNA (ENSBTAG00000061545.1): involved in, IEA
- lncRNA (ENSBTAG00000061582.1): involved in, IEA
- lncRNA (ENSBTAG00000061658.1): involved in, IEA
- lncRNA (ENSBTAG00000061661.1): involved in, IEA
- lncRNA (ENSBTAG00000061698.1): involved in, IEA
- lncRNA (ENSBTAG00000061699.1): involved in, IEA
- lncRNA (ENSBTAG00000061755.1): involved in, IEA
- lncRNA (ENSBTAG00000061824.1): involved in, IEA
- lncRNA (ENSBTAG00000061868.1): involved in, IEA
- lncRNA (ENSBTAG00000061936.1): involved in, IEA
- lncRNA (ENSBTAG00000062092.1): involved in, IEA
- lncRNA (ENSBTAG00000062237.1): involved in, IEA
- lncRNA (ENSBTAG00000062308.1): involved in, IEA
- lncRNA (ENSBTAG00000062365.1): involved in, IEA
- lncRNA (ENSBTAG00000062476.1): involved in, IEA
- lncRNA (ENSBTAG00000062564.1): involved in, IEA
- lncRNA (ENSBTAG00000062569.1): involved in, IEA
- lncRNA (ENSBTAG00000062604.1): involved in, IEA
- lncRNA (ENSBTAG00000062744.1): involved in, IEA
- lncRNA (ENSBTAG00000062849.1): involved in, IEA
- lncRNA (ENSBTAG00000062855.1): involved in, IEA
- lncRNA (ENSBTAG00000062904.1): involved in, IEA
- lncRNA (ENSBTAG00000063192.1): involved in, IEA
- lncRNA (ENSBTAG00000063243.1): involved in, IEA
- lncRNA (ENSBTAG00000063244.1): involved in, IEA
- lncRNA (ENSBTAG00000063269.1): involved in, IEA
- lncRNA (ENSBTAG00000063270.1): involved in, IEA
- lncRNA (ENSBTAG00000063368.1): involved in, IEA
- lncRNA (ENSBTAG00000063375.1): involved in, IEA
- lncRNA (ENSBTAG00000063401.1): involved in, IEA
- lncRNA (ENSBTAG00000063483.1): involved in, IEA
- lncRNA (ENSBTAG00000063592.1): involved in, IEA
- lncRNA (ENSBTAG00000063637.1): involved in, IEA
- lncRNA (ENSBTAG00000063763.1): involved in, IEA
- lncRNA (ENSBTAG00000063810.1): involved in, IEA
- lncRNA (ENSBTAG00000063842.1): involved in, IEA
- lncRNA (ENSBTAG00000063879.1): involved in, IEA
- lncRNA (ENSBTAG00000064091.1): involved in, IEA
- lncRNA (ENSBTAG00000064142.1): involved in, IEA
- lncRNA (ENSBTAG00000064204.1): involved in, IEA
- lncRNA (ENSBTAG00000064294.1): involved in, IEA
- lncRNA (ENSBTAG00000064295.1): involved in, IEA
- lncRNA (ENSBTAG00000064459.1): involved in, IEA
- lncRNA (ENSBTAG00000064741.1): involved in, IEA
- lncRNA (ENSBTAG00000064834.1): involved in, IEA
- lncRNA (ENSBTAG00000064843.1): involved in, IEA
- lncRNA (ENSBTAG00000065078.1): involved in, IEA
- lncRNA (ENSBTAG00000065126.1): involved in, IEA
- lncRNA (ENSBTAG00000065258.1): involved in, IEA
- lncRNA (ENSBTAG00000065337.1): involved in, IEA
- lncRNA (ENSBTAG00000065404.1): involved in, IEA
- lncRNA (ENSBTAG00000065483.1): involved in, IEA
- lncRNA (ENSBTAG00000065537.1): involved in, IEA
- lncRNA (ENSBTAG00000065590.1): involved in, IEA
- lncRNA (ENSBTAG00000065687.1): involved in, IEA
- lncRNA (ENSBTAG00000065723.1): involved in, IEA
- lncRNA (ENSBTAG00000065733.1): involved in, IEA
- lncRNA (ENSBTAG00000065824.1): involved in, IEA
- lncRNA (ENSBTAG00000065829.1): involved in, IEA
- lncRNA (ENSBTAG00000065875.1): involved in, IEA
- lncRNA (ENSBTAG00000065997.1): involved in, IEA
- lncRNA (ENSBTAG00000066050.1): involved in, IEA
- lncRNA (ENSBTAG00000066052.1): involved in, IEA
- lncRNA (ENSBTAG00000066192.1): involved in, IEA
- lncRNA (ENSBTAG00000066488.1): involved in, IEA
- lncRNA (ENSBTAG00000066874.1): involved in, IEA
- lncRNA (ENSBTAG00000066932.1): involved in, IEA
- lncRNA (ENSBTAG00000067054.1): involved in, IEA
- lncRNA (ENSBTAG00000067062.1): involved in, IEA
- lncRNA (ENSBTAG00000067067.1): involved in, IEA
- lncRNA (ENSBTAG00000067131.1): involved in, IEA
- lncRNA (ENSBTAG00000067133.1): involved in, IEA
- lncRNA (ENSBTAG00000067311.1): involved in, IEA
- lncRNA (ENSBTAG00000067379.1): involved in, IEA
- lncRNA (ENSBTAG00000067384.1): involved in, IEA
- lncRNA (ENSBTAG00000067487.1): involved in, IEA
- lncRNA (ENSBTAG00000067599.1): involved in, IEA
- lncRNA (ENSBTAG00000067879.1): involved in, IEA
- lncRNA (ENSBTAG00000067963.1): involved in, IEA
- lncRNA (ENSBTAG00000067998.1): involved in, IEA
- lncRNA (ENSBTAG00000068041.1): involved in, IEA
- lncRNA (ENSBTAG00000068265.1): involved in, IEA
- lncRNA (ENSBTAG00000068275.1): involved in, IEA
- lncRNA (ENSBTAG00000068306.1): involved in, IEA
- lncRNA (ENSBTAG00000068372.1): involved in, IEA
- lncRNA (ENSBTAG00000068478.1): involved in, IEA
- lncRNA (ENSBTAG00000068593.1): involved in, IEA
- lncRNA (ENSBTAG00000068615.1): involved in, IEA
- lncRNA (ENSBTAG00000068678.1): involved in, IEA
- lncRNA (ENSBTAG00000068686.1): involved in, IEA
- lncRNA (ENSBTAG00000068709.1): involved in, IEA
- lncRNA (ENSBTAG00000068963.1): involved in, IEA
- lncRNA (ENSBTAG00000069038.1): involved in, IEA
- lncRNA (ENSBTAG00000069109.1): involved in, IEA
- lncRNA (ENSBTAG00000069677.1): involved in, IEA
- lncRNA (ENSBTAG00000069680.1): involved in, IEA
- lncRNA (ENSBTAG00000069782.1): involved in, IEA
- lncRNA (ENSBTAG00000069874.1): involved in, IEA
- lncRNA (ENSBTAG00000069961.1): involved in, IEA
- lncRNA (ENSBTAG00000069976.1): involved in, IEA
- lncRNA (ENSBTAG00000070011.1): involved in, IEA
- lncRNA (ENSBTAG00000070128.1): involved in, IEA
- long non-coding RNA NONBTAT028905.1: involved in, IEA
- long non-coding RNA NONBTAT029107.1: involved in, IEA
- long non-coding RNA NONBTAT029461.1: involved in, IEA
- partial 16S ribosomal RNA: involved in, IEA
- partial tRNA-Ala: involved in, IEA
- partial tRNA-Ile: involved in, IEA
- partial tRNA-Leu: involved in, IEA
- partial tRNA-Tyr: involved in, IEA
- tRNA: involved in, IEA
- tRNA Arg UCG: involved in, IEA
- tRNA Glu ???UC: involved in, IEA
- tRNA Ini >AU: involved in, IEA
- tRNA Leu ??AA: involved in, IEA
- tRNA-Ala: involved in, IEA
- tRNA-Ala (ENSBTAG00000043547.1): involved in, IEA
- tRNA-Arg: involved in, IEA
- tRNA-Arg (ENSBTAG00000043552.1): involved in, IEA
- tRNA-Asp: involved in, IEA
- tRNA-Cys: involved in, IEA
- tRNA-Cys (ENSBTAG00000043557.1): involved in, IEA
- tRNA-Gln: involved in, IEA
- tRNA-Gln (ENSBTAG00000043565.1): involved in, IEA
- tRNA-Glu: involved in, IEA
- tRNA-Glu (ENSBTAG00000043583.1): involved in, IEA
- tRNA-His: involved in, IEA
- tRNA-His (ENSBTAG00000043544.1): involved in, IEA
- tRNA-Ile: involved in, IEA
- tRNA-Ile (ENSBTAG00000043575.1): involved in, IEA
- tRNA-Leu: involved in, IEA
- tRNA-Leu (ENSBTAG00000043555.1): involved in, IEA
- tRNA-Met: involved in, IEA
- tRNA-Met (ENSBTAG00000043549.1): involved in, IEA
- tRNA-Phe: involved in, IEA
- tRNA-Phe (ENSBTAG00000043548.1): involved in, IEA
- tRNA-Ser: involved in, IEA
- tRNA-Ser (ENSBTAG00000043545.1): involved in, IEA
- tRNA-Ser(UCN): involved in, IEA
- tRNA-Sup (CTA) (tRNA-Sup-CTA-1-1): involved in, IEA
- tRNA-Sup (CTA) (tRNA-Sup-CTA-2-1): involved in, IEA
- tRNA-Sup (CTA) (tRNA-Sup-CTA-3-1): involved in, IEA
- tRNA-Sup (CTA) (tRNA-Sup-CTA-4-1): involved in, IEA
- tRNA-Sup (CTA) (tRNA-Sup-CTA-5-1): involved in, IEA
- tRNA-Sup (TCA) (tRNA-Sup-TCA-1-1): involved in, IEA
- tRNA-Sup (TCA) (tRNA-Sup-TCA-2-1): involved in, IEA
- tRNA-Sup (TCA) (tRNA-Sup-TCA-3-1): involved in, IEA
- tRNA-Sup (TCA) (tRNA-Sup-TCA-4-1): involved in, IEA
- tRNA-Sup (TCA) (tRNA-Sup-TCA-5-1): involved in, IEA
- tRNA-Sup (TCA) (tRNA-Sup-TCA-6-1): involved in, IEA
- tRNA-Sup (TCA) (tRNA-Sup-TCA-7-1): involved in, IEA
- tRNA-Sup (TTA) (tRNA-Sup-TTA-1-1): involved in, IEA
- tRNA-Sup (TTA) (tRNA-Sup-TTA-2-1): involved in, IEA
- tRNA-Tyr: involved in, IEA
- tRNA-Tyr (ENSBTAG00000043580.1): involved in, IEA
- tRNA-Und (NNN) (tRNA-Und-NNN-1-1): involved in, IEA
- tRNA-Und (NNN) (tRNA-Und-NNN-10-1): involved in, IEA
- tRNA-Und (NNN) (tRNA-Und-NNN-11-1): involved in, IEA
- tRNA-Und (NNN) (tRNA-Und-NNN-2-1): involved in, IEA
- tRNA-Und (NNN) (tRNA-Und-NNN-3-1): involved in, IEA
- tRNA-Und (NNN) (tRNA-Und-NNN-4-1): involved in, IEA
- tRNA-Und (NNN) (tRNA-Und-NNN-5-1): involved in, IEA
- tRNA-Und (NNN) (tRNA-Und-NNN-6-1): involved in, IEA
- tRNA-Und (NNN) (tRNA-Und-NNN-7-1): involved in, IEA
- tRNA-Und (NNN) (tRNA-Und-NNN-8-1): involved in, IEA
- tRNA-Und (NNN) (tRNA-Und-NNN-9-1): involved in, IEA

Further genes annotated to more specific terms (155):
MRPL21, EEF1D, EIF5A2, TCF25, MRPS22, PARS2, MIF4GD, EIF2B1, MRPL48, MRPS35, CHCHD1, EEFSEC, MARS2, EIF4A1, AARS2, EIF2B2, CARS1, LTN1, MRPS25, TRNAU1AP, ELAC1, EIF4G2, GATB, EIF5B, A0AAA9SDR5,
EIF5, DRG1, USP10, VARS2, TRNT1, DRG2, MTIF2, GARS1, RPL7A, MRPS24, EIF3F, EIF3CL, MTIF3, MRPS26, LRRC47, EEF1B2, RPL24, DDRGK1, RNF25, SARS2, DHX29, SKIC8, SARS1, GTPBP1, A0AAA9SZZ4,
EIF1, GATC, NEMF, MTRFR, EIF3I, EIF3L, EIF5A, EEF1G, ASCC2, MRPL45, MTFMT, YARS2, CARS2, SECISBP2, EIF3D, ETF1, EIF1B, RACK1, UFSP2, EIF3B, EIF3A, MCTS1, EIF2D, MRPL58, EIF3J,
PTCD3, ASCC3, FARSB, FARSA, EIF3H, LOC515358, LARP1, MRPL44, MTRF1L, DALRD3, WARS2, EIF6, RBM4, LARS2, EIF2S2, EIF4E2, EIF4E, EIF1AD, HARS2, IARS1, ANKZF1, YARS1, EIF3G, MRPL43, CDK5RAP3,
RARS2, LARS1, EIF3K, UFL1, PELO, KARS1, RNF14, LTO1, MTRF1, MRPS34, TARS1, ZNF598, RPLP2, SECISBP2L, A0A3Q1MRS1, A0AAA9SJW2, TRIP4, MRPS28, DAP3, EIF4E3, EIF2B5, A0AAA9TIT2, RPLP0, KLHDC10, FARS2,
AARS1, AARSD1, TSFM, EIF3E, MRPL57, MRPS27, EARS2, EIF3M, TARS2, EIF2B4, F1MH76, EIF2S3, DARS2, RPL30, EIF4E1B, MARS1, IARS2, TUFM, SAYSD1, DARS1, ZC3H15, VARS1, FASTKD2, RPL7, PTRH1,
HARS1, DENR, SKIC3, TARS3, FTSJ1

GO term: translation
The cellular metabolic process in which a protein is formed, using the sequence of a mature mRNA or circRNA molecule to specify the sequence of amino acids in a polypeptide chain. Translation is mediated by the ribosome, and begins with the formation of a ternary complex between aminoacylated initiator methionine tRNA, GTP, and initiation factor 2, which subsequently associates with the small subunit of the ribosome and an mRNA or circRNA. Translation ends with the release of a polypeptide chain from the ribosome.
Identifier: GO:0006412
Synonyms: protein translation
Parent terms: is a macromolecule biosynthetic process; is a protein metabolic process; part of protein biosynthetic process
Child terms with annotated genes: cytoplasmic translation (133); translational initiation (50); translational elongation (54); translational termination (8); tRNA aminoacylation for protein translation (40); mitochondrial translation (63); translation at synapse (1); maintenance of translational fidelity (4)
